Carpenter syndrome 1
Mus musculus, Alliance of Genome Resources disease annotations

A Carpenter syndrome that has material basis in homozygous mutation in the RAB23 gene on chromosome 6p11.

Identifier: DOID:0061098
Synonyms: CRPT1; RAB23-RELATED CARPENTER SYNDROME
Parent terms: is a autosomal recessive disease; is a Carpenter syndrome
Evidence codes: IEA electronic annotation; TAS traceable author statement

Associated genes (1):
- Rab23 (RAB23, member RAS oncogene family): implicated, TAS (Rab23<tm1.1Elkg>) PMID:40825043 | implicated via orthology, IEA based on RAB23 (Hsa), rab23 (Dre)
